GO term: ribosome-associated ubiquitin-dependent protein catabolic process
Species: Mus musculus
Database: Gene Ontology annotations
Description: The chemical reactions and pathways resulting in the breakdown of a protein or peptide encoded by an aberrant message and associated with a stalled ribosome. Degradation is initiated by the covalent attachment of a ubiquitin group, or multiple ubiquitin groups, to the ribosome-associated protein.
Identifier: GO:1990116
Synonyms: ribosome-associated ubiquitin-dependent protein breakdown; ribosome-associated ubiquitin-dependent protein catabolism; ribosome-associated ubiquitin-dependent protein degradation
Parent terms: is a proteasome-mediated ubiquitin-dependent protein catabolic process
Child terms with annotated genes: CAT tailing (3)
Aspect: biological process
Evidence codes: IBA biological aspect of ancestor; IDA direct assay; IEA electronic annotation; ISO sequence orthology; ISS sequence or structural similarity

Genes annotated directly (11):
- Ascc3 (activating signal cointegrator 1 complex subunit 3): acts upstream of or within, ISO | involved in, ISS; IEA; ISO
- Trip4 (thyroid hormone receptor interactor 4): involved in, ISS; IBA; IEA; ISO
- Usp10 (ubiquitin specific peptidase 10): acts upstream of or within, ISO
- Zfp574 (zinc finger protein 574): involved in, ISS; IEA; ISO
- Ascc2 (activating signal cointegrator 1 complex subunit 2): involved in, ISS; IEA; ISO
- Ltn1 (listerin E3 ubiquitin protein ligase 1): involved in, IEA; ISS; IBA; ISO
- Abce1 (ATP-binding cassette, sub-family E member 1): acts upstream of or within, ISO
- Riok3 (RIO kinase 3): involved in, ISS; IEA; ISO
- Zfp598 (zinc finger protein 598): involved in, ISS; ISO
- Nemf (nuclear export mediator factor): involved in, IDA PMID:33406423; IBA; IEA; ISO
- Rnf10 (ring finger protein 10): involved in, ISS; IBA; ISO
